bladder disease
Homo sapiens, Alliance of Genome Resources disease annotations

A urinary system disease that is located in the bladder.

Identifier: DOID:365
Synonyms: bladder diseases; urinary bladder disease; urinary bladder diseases
Parent terms: is a urinary system disease
Child terms with annotated genes: overactive bladder syndrome (11); bladder exstrophy (1); congenital megabladder (1); neurogenic bladder (1); urinary schistosomiasis (4); bladder neck obstruction (12); cystitis (53); female stress incontinence (1); Urinary Bladder Neoplasm (182); cystinuria (3); vesicoureteral reflux (25)
Evidence codes: IEA electronic annotation; IMP mutant phenotype

Associated genes (10):
- ELANE (elastase, neutrophil expressed): implicated via orthology, IEA based on Elane (Rno)
- RGS3 (regulator of G protein signaling 3): marker via orthology, IEA based on Rgs3 (Rno)
- AIFM1 (apoptosis inducing factor mitochondria associated 1): implicated via orthology, IEA based on Aifm1 (Rno)
- CASP12 (caspase 12 (gene/pseudogene)): marker via orthology, IEA based on Casp12 (Rno)
- BAD (BCL2 associated agonist of cell death): implicated via orthology, IEA based on Bad (Rno)
- SLC18A3 (solute carrier family 18 member A3): marker via orthology, IEA based on Slc18a3 (Rno)
- CHRM3 (cholinergic receptor muscarinic 3): implicated, IMP PMID:17922784
- RGS4 (regulator of G protein signaling 4): marker via orthology, IEA based on Rgs4 (Rno)
- FGF2 (fibroblast growth factor 2): marker via orthology, IEA based on Fgf2 (Rno)
- RGS2 (regulator of G protein signaling 2): marker via orthology, IEA based on Rgs2 (Rno)

Further genes annotated to more specific terms (268):
CSF2, NRIP1, PLAU, MUC2, LTA, CYP1B1, ESR2, ERBB2, CDH1, KDM4A, NOS3, SOX17, GJA5, MMP1, EZH2, NOS2, TLR5, PENK, THBS1, FAS, CCNE1, MYC, TYMS, TERT, WIF1,
MLH1, CD1D, TNXB, TP73, CDC25A, ENO2, S100A9, SOCS1, ROBO2, PTEN, MIF, TBX18, CXCL1, VHL, MUC1, VEGFA, MPO, IL1B, PMF1, TLR2, MT-ND2, KDM6A, VEGFD, CX3CR1, BDKRB1,
CTLA4, AIF1, SOX4, SPARC, NAT2, CX3CL1, EEF1E1, ZNG1A, CD44, IFNG, S100B, PLK1, MUC5B, BMP4, TIMP2, IL1RN, HK1, WNT7B, TFF1, PPARG, CDK4, TNFRSF10A, MMP7, SRSF9, RALBP1,
DUSP1, NRG1, MTHFR, CBX7, CTSB, HRAS, TRPA1, DNMT1, TGFBR1, ADRA1A, TRPV1, TPH2, PMS2, MMP13, KISS1, MT-CYB, S100A8, MIR152, MTR, RELA, H19, TNF, PAX2, ELN, AKT1,
CXCL10, ERBB4, KIT, ZNG1F, HSPA1B, TIMP3, CAMKMT, MSH2, CAT, RASSF1, XDH, BCL2L1, IGFBP3, ZNG1C, TP63, CTNNA1, ZNG1B, TIMP1, NGF, AMACR, JUP, CCND3, CDKN2A, PRKCA, CD82,
RRAS, NGFR, ERCC2, AREG, CDK2, SLC11A1, NME1, SFN, APEX1, GJA1, CXCL2, GSTP1, STAT6, MMP2, BCL2, TP53, DAPK1, CDH13, RB1, CXCL11, AXIN1, CDC25B, TERC, BRCA1, HIF1A,
RHOA, GSR, KDM4B, COL6A3, IL2, COL3A1, CYP1A1, CTNNB1, SLC7A9, BAX, SOD2, SLC3A1, ALOX12, FANCA, FHIT, AURKA, PTGS2, CHEK2, ATP5MC2, CCND1, CAV1, MAP2K4, LCN2, MSH6, TYMP,
CDKN1B, RRM2, IL18, F2, ADCYAP1, PHB1, MIR494, FN1, ACTL7A, KDM5B, CSF3, SERPINE1, VEGFC, AGTR2, COMT, BDNF, ERBB3, CD40LG, AGTR1, SOD1, UBE2I, MTOR, HSPA1A, IL5, IGF1R,
ADCYAP1R1, UPK3A, VCAM1, CDK1, SMAD4, IL4, CYP2C9, RRAS2, ZNG1E, KDR, HMBS, MAPK14, CD9, MT-ATP8, NCSTN, CSF1, PTGER4, MRE11, SF3B1, CASP3, XRCC1, CCNG1, CA2, HAVCR1, MGMT,
CA9, TOP2A, CYP19A1, RETN, COL1A1, ADRB2, E2F1, SPP1, CXCR2, LIFR, FGFR3, MMP9, FASLG, ANG, CASP9, CHRNA3, SPINK1, TACR1, CRP, CDKN2B, EGFR, EPHX1, KRAS, GSTT1, MKI67,
MUC5AC, HTR2A, FGF1, MYOCD, MDM2, FGFR2, ICAM1, NME2, CXCL3, SULT1A1, CDK6, RUNX3, BIRC5, KRT5, NQO1, DSTYK, OPTN, GSTM1
